# GLI2 (GLI family zinc finger 2)

Organism: Homo sapiens
Source: ChEA3 tissue library, other lower GI
Content: genes co-expressed with the factor in samples of this tissue

Co-expressed genes (300):
ARHGAP23 FBXL7 PXDN GLIS2 SLC16A2 MMP2 MRC2 SH3PXD2A KIRREL1 TIMP2 EPB41L1 MFAP4 GLI3 LOXL2 BCL9L C1orf198 ADGRA2 MTSS2 COL5A1 DUSP7 CTIF DPY19L2P5 THBS2 FBLN5 SCRN1
OLFML2A TRAM2 AFAP1 PIP5K1C SLC41A1 NID2 CLIP3 GNA12 EHD2 NDST1 UBAP2L MEGF8 MMP14 DKK3 FADS2 ZMIZ1 ZBTB4 VAT1L VCL SSC5D LRP1 SKI PCDHGB7 BACE1 ZYX
NTF4 COL6A1 PLBD2 NFIX PDGFRB C14orf132 CYP2F2P BGN TGFBI KIF3C CRTC3 FKBP10 ABL1 LTBP2 ANTXR1 PTGFRN EHD3 PHF21A CD99L2 FKBP9 GDF1 SLC1A5 KLHL29 RP11-730A19.9 S1PR3
VAX2 TCAF1P1 NCOR2 ASAP1 HS3ST3A1 PCDHGB5 CRTAP CUX1 RUSC2 CAVIN1 CDH13 TPP1 TGFB1 FILIP1L HTR1B LOX PARVA TM9SF4 AXL SLC6A9 MAP4 SYPL2 RAI1 PRELP KIF26B
PLXNA1 VASN TTYH3 GORASP2 DBN1 FSCN1 SELENON PEAR1 HCN2 FOXO3B SPOCK1 UBE2R2 GPSM1 HSPB6 MRAS PRKCA DVL3 ULBP2 MXRA5 SLC2A10 GARS1 ADAMTS2 GATAD2B CALU ANGPTL2
TEAD3 MXRA7 MPZL1 ACTN1 PCDHGA12 RP11-195F19.29 CLIP2 HCFC1 SHANK1 F2R FAM43A PIK3R2 ALDH1L2 ST6GALNAC4P1 NID1 GJA3 DAG1 MEF2D STXBP1 IRX2 CACNA1H ABHD4 COL14A1 S100A5 SAP130
FADS1 AMOTL2 MXRA8 CALD1 ACVR1 PPM1AP1 TSHZ1 GPNMB ZNF469 PLPPR2 CDK2AP1 EXT1 HEG1 CLMP ARHGAP24 PTPRS ZMAT3 TPM4 BDKRB2 AEBP1 RP11-989E6.13 RBFOX2 WIZ SERINC4 SCARF2
LLGL1 AHRR NXPH4 MLLT1 RAB7A KDELR3 MYH10 BMERB1 CITED2 RASA3 SETD1B AC012065.5 PCDHGA7 SGCE LDB1 HTRA1 TFE3 EVC LTBP3 MKX PCDHGA11 SAMD14 SCN8A AKAP12 ARHGEF17
GLIS1 SRPX2 PCDHGB1 XXYLT1 IRX2-DT GAL3ST2 ECE1 EDA2R SLC12A4 ULBP3 ZFP36L1 UBQLN2 AGPAT1 ZCCHC24 SDC3 CREB3L2 GPC1 ZNF618 RP5-878I13.2 ATP8B2 ARHGEF40 KCTD7 FYCO1 WWC3 CDC42EP3
FBXO10 SPRED2 MEIS3P2 PCDHGA4 NETO1 DCHS1 GOLGA7 TBC1D20 GIPC3 ZFAND3 TEX261 COL1A1 ADRA1D WASF3 GPR176 LATS2 AC008522.1 MTCL1 TTC28 EPAS1 FGFR1 PCDHGA3 MYADM DPYSL2 PCDHGB2
SULF1 SV2A MARCHF4 DIP2C CBS AL034550.1 EFEMP2 REEP2 PCDHGB4 RND3 CREBBP CIZ1 SCD TSSK5P SLC9A1 LAMP1 RECK KLHL38 TNS1 INSYN2B KLF17P2 RBM15B ZNF362 ULK1 SPMAP2L
GS1-184P14.2 GABRA5 SH3PXD2B PCOLCE SYNC ADAM19 LAMC1 ADGRB2 MASP1 ITGA11 RIPPLY1 MARVELD1 ASIC1 MAP1A RP11-589M4.4 ARCN1 RP11-310H4.6 VSIG10L COL6A2 PRRC2A FOXJ2 CACNG7 SHROOM2 MTCL2 AJUBA
